GO term: CDP-diacylglycerol biosynthetic process
Species: Candida dubliniensis CD36
Database: Gene Ontology annotations
Description: The chemical reactions and pathways resulting in the formation of CDP-diacylglycerol, CDP-1,2-diacylglycerol, a substance composed of diacylglycerol in glycosidic linkage with cytidine diphosphate.
Identifier: GO:0016024
Synonyms: CDP-diacylglycerol anabolism; CDP-diacylglycerol biosynthesis; CDP-diacylglycerol formation; CDP-diacylglycerol synthesis
Parent terms: is a CDP-diacylglycerol metabolic process; is a glycerophospholipid biosynthetic process
Aspect: biological process
Evidence codes: IEA electronic annotation

Genes annotated directly (1):
- PTH1 (putative phosphatidate cytidylyltransferase): acts upstream of or within, IEA
